trans-synaptic signaling modulating synaptic transmission
Homo sapiens, miEAA, miRPathDB GO Biological process mature

microRNAs (2):
- hsa-miR-129-1-3p
- hsa-miR-129-2-3p
